Spinal Epidural Hematoma
Homo sapiens, Rat Genome Database disease ontology annotations

A rare epidural hematoma in the spinal epidural space, usually due to a vascular malformation (CENTRAL NERVOUS SYSTEM VASCULAR MALFORMATIONS) or TRAUMA. Spontaneous spinal epidural hematoma is a neurologic emergency due to a rapidly evolving compressive MYELOPATHY.

Identifier: DOID:9000158
Synonyms: spinal epidural hematomas; spinal epidural hemorrhage
Parent terms: is a Hematoma
Evidence codes: EXP inferred from experiment

Genes annotated directly (1):
- PLAT (plasminogen activator, tissue type): EXP from CTD PMID:10914357
